GO term: DNA endonuclease activity, producing 5'-phosphomonoesters
Species: Sus scrofa
Database: Gene Ontology annotations
Description: Catalysis of the hydrolysis of ester linkages within deoxyribonucleic acids by creating internal breaks to yield 5'-phosphomonoesters.
Identifier: GO:0016888
Synonyms: endodeoxyribonuclease activity, producing 5' phosphomonoesters; endodeoxyribonuclease activity, producing 5'-phosphomonoesters
Parent terms: is a DNA endonuclease activity; is a hydrolase activity, acting on ester bonds
Child terms with annotated genes: deoxyribonuclease I activity (4); 5'-flap endonuclease activity (6); class II DNA-(apurinic or apyrimidinic site) endonuclease activity (1)
Aspect: molecular function
Evidence codes: IEA electronic annotation

Genes annotated directly (1):
- ENDOV (endonuclease V): enables, IEA

Further genes annotated to more specific terms (11):
APEX1, DICER1, DNA2, DNASE1, DNASE1L1, DNASE1L3, EXO1, FEN1, GEN1, MGME1, SLX1A
